HOXC6 (homeobox C6)
Homo sapiens, ChEA3 tissue library, adipose

Content: genes co-expressed with the factor in samples of this tissue

Co-expressed genes (300):
HOXC8, HOXC4, HOXC5, TMEM240, EN1, SYDE1, MXRA8, PHETA2, LOX, MYPOP, THY1, COL16A1, COL6A1, TGFB1I1, CHST14, CSF1, C9orf50, COL6A2, EFEMP2, SCARF2, C11orf24, POFUT2, SSTR1, CLEC11A, CDC42EP1,
ALPK2, MARCHF4, RPL29P19, MFAP2, MLLT1, PRAF2, NHLRC4, RCN3, JDP2, GAREM2, HOXB5, PRKD1, TICAM1, RPLP1, PODNL1, ADM2, B3GNT8, CLIP3, ZNF503, TAX1BP3, ARHGDIA, CDC42EP5, DOK4, EIF2S2, DDAH1,
IRX3, TRPV4, LOXL2, CREB3L1, PRKCSH, RP11-115L11.1, EMD, NTF3, DBH, NLGN2, GAS6, SRC, REXO2, PTX3, CRTC1, ARSA, PXDC1, PPDPF, MESP2, ADAMTS2, RUSC2, SF3B4, SF3A2, CCR10, CD99,
PIAS3, B4GALT2, C11orf68, ZNF319, PPP1R18, MMP2, SLC6A9, HNRNPA0, BASP1, SCAMP4, VEGFC, HAPLN3, NDST1, OSBPL5, LTBR, HOMER3, GARS1, CYTH3, KCNK2, FTH1P12, FN1, CMKLR2, PLPP7, CEMIP, VASN,
HOXC11, BTBD2, GRIN2D, FAM50B, SLC16A5, ERCC2, HOXC9, ALDH1L2, AKT1S1, GSDME, PPIC, CAPN1, METTL21C, LRRC43, SGSH, PDAP1, PDLIM2, ZNF865, ZDHHC8, DUX4L50, RFNG, SELENOM, VKORC1, LDOC1, KRT7,
PIP5K1C, CCNK, HOXC10, ADAMTS7, IDUA, CFAP184, TPM2, HHIPL1, VDR, RECK, ARID3C, SSC5D, CD248, GAL3ST4, CDR2L, TMEM250, MARVELD1, FKBP9, PRR16, CCDC74A, RAI1, BAX, C12orf75, ZNF703, HOXB2,
FRS3, SERPINH1, NXN, RNH1, TAF6, MEIS3, CERCAM, KCTD15, CITED2, RP11-196G11.1, WIZ, GNB3, FTCD, PRELID3A, IFITM3, AC112497.1, ZBTB7A, EMILIN1, SLC9A1, CALML6, IFI27L2, RP11-302B13.1, CNTNAP1, PRSS53, COMT,
FBXL12, TMEM256-PLSCR3, CHAC1, TCEAL3, CCDC74B, FTH1P3, RELA, ZNF408, FKBP11, IRAK1, CLSTN1, KHSRP, SART1, TMEM115, UBE2I, GPR176, PPME1, HSPB1, DAMA-236L13.20, RING1, PLOD3, CCN2, RPS4XP3, ATP6V1B1, TLCD3A,
MTX1LP, GREM1, KLF16, SLC39A13, MEN1, SLC13A3, SLC38A4, PCDHGB5, NGF, RTL8C, COL5A1, NEXN, CARM1, HOXB9, TREX2, ULBP1, ETV2, PACS1, SERPINE2, TMEM119, ESPNL, SH3GL1, PRPH2, MNMIP1, GNA11,
RAB33A, ZNF598, CCDC136, ANO7L1, RTL8A, FRMPD4, PCOLCE, CBS, CNN2, MYDGF, ZYX, ACD, RARG, METRNL, LAMP1, LOXL1, ZBTB12, NRSN2, AFAP1, ZNF213, ZNF628, CLIC3, SIRT6, PDIA5, NDOR1,
ENTREP3, RAB11FIP3, PCDHGA12, DEPDC7, CALHM2, PDIA3, ARFGAP1, RNF187, ATF5, EPHB3, MARCKS, TMEM50A, KDELR2, ACAN, MAP2K2, LRP10, TEAD3, ZNF296, TWIST2, QSOX1, HS6ST1, ITGA11, TPM4, RGS7, C8orf48,
CHERP, C17orf100, TADA3, NREP, MCU, MAST2, INKA1, PSG5, ISLR, SMARCAL1, RPS2P7, SDF4, RP4-583P15.15, MIF, PCDHGA11, POSTN, TSHZ3, CIZ1, MAP2K5, SSR4P1, ECM1, FZD8, RPL14P1, SHMT2, RP11-474G23.1
